Relations of Homo sapiens NCAN in curated interaction databases, through Pathway Commons

NCAN interacts with CMTR1 (BioGRID) [PMID 35831314]; CNTN2 (BioGRID/HPRD) [PMID 8663515]; HMGB1 (BioGRID/HPRD) [PMID 9507007]; KTN1 (BioGRID) [PMID 35831314]; L1CAM (BioGRID/HPRD) [PMID 7513709]; LIG1 (BioGRID) [PMID 35831314]; MAPT (IntAct) [PMID 26402096]; MNAT1 (BioGRID) [PMID 35831314]; NCAM1 (BioGRID/HPRD) [PMID 8910306, 29670169]; PTN (HPRD) [PMID 9507007]; PTPRF (BioGRID) [PMID 21976490]; TNC (BioGRID/HPRD) [PMID 9341124]; TNR (BioGRID) [PMID 9507007]; UBA6 (BioGRID) [PMID 35831314].